GO term: UFD1-NPL4 complex
Species: Xenopus laevis
Database: Gene Ontology annotations
Description: A dimeric protein complex that contains the co-factors for the ATPase VCP/p97 (Cdc48p in budding yeast). In mammals, this complex consists of UFD1L (UFD1) and NPLOC4 (NPL4). In budding yeast, the complex is a dimer of Ufd1p and Npl4p.
Identifier: GO:0036501
Synonyms: Npl4p-Ufd1p complex; Ufd1-Npl4 binary complex; Ufd1-Npl4 cofactor complex; Ufd1/Npl4 complex; UFD1L-NPLOC4 complex
Parent terms: is a protein-containing complex; part of cytoplasm
Aspect: cellular component
Evidence codes: IEA electronic annotation

Genes annotated directly (2):
- ufd1.S (ubiquitin recognition factor in ER associated degradation 1 S homeolog): part of, IEA
- ufd1.L (ubiquitin recognition factor in ER associated degradation 1 L homeolog): part of, IEA
